Organism: Mus musculus
Source: Mouse Genome Informatics, Mammalian Phenotype annotations of single-gene genotypes

Genes whose perturbation gives this phenotype (20):
- Abcb1a (ATP-binding cassette, sub-family B member 1A): Abcb1a<tm1Bor>/Abcb1a<tm1Bor> PMID:9820555
- Btnl2 (butyrophilin-like 2): Btnl2<em1Wche>/Btnl2<em1Wche> PMID:35017553
- Fermt1 (fermitin family member 1): Fermt1<tm1Ref>/Fermt1<tm1Ref> PMID:19057668
- Ffar2 (free fatty acid receptor 2): Ffar2<tm2Lex>/Ffar2<tm2Lex> PMID:19917676
- Gfus (GDP-L-fucose synthase): Gfus<tm1Jbl>/Gfus<tm1Jbl> PMID:12186857
- Gnai2 (G protein subunit alpha i2): Gnai2<tm1Lbi>/Gnai2<tm1Lbi> PMID:8613481
- Icam1 (intercellular adhesion molecule 1): Icam1<tm1Bay>/Icam1<tm1Bay> PMID:16731772
- Il10 (interleukin 10): Il10<tm1Cgn>/Il10<tm1Cgn> PMID:8770874; Il10<tm1Cgn>/Il10<tm1Cgn> PMID:17617560
- Il10rb (interleukin 10 receptor, beta): Il10rb<tm1Agt>/Il10rb<tm1Agt> PMID:9463407
- Il2 (interleukin 2): Il2<tm1Hor>/Il2<tm1Hor> PMID:17207605
- Il2ra (interleukin 2 receptor, alpha chain): Il2ra<tm1Dw>/Il2ra<tm1Dw> PMID:17207605
- Jak3 (Janus kinase 3): Jak3<wil>/Jak3<wil>
- Mir10b (microRNA 10b): Mir10b<em1Rosay>/Mir10b<em1Rosay> PMID:37723933
- Muc13 (mucin 13, epithelial transmembrane): Muc13<tm1.1Mamg>/Muc13<tm1.1Mamg> PMID:21636645
- Muc2 (mucin 2): Muc2<tm1Avel>/Muc2<tm1Avel> PMID:24945909
- Nfkb1 (nuclear factor of kappa light polypeptide gene enhancer in B cells 1, p105): Nfkb1<tm1Bal>/Nfkb1<tm1Bal> PMID:11160181
- Raph1 (Ras association (RalGDS/AF-6) and pleckstrin homology domains 1): Raph1<tm1.2Fbg>/Raph1<tm1.2Fbg> PMID:27045955
- Slc12a2 (solute carrier family 12, member 2): Slc12a2<em1Dlp>/Slc12a2<em1Dlp> PMID:31655271
- Tgfb1 (transforming growth factor, beta 1): Tgfb1<tm1Rif>/Tgfb1<tm1Rif> PMID:19022904
- Trp53inp1 (transformation related protein 53 inducible nuclear protein 1): Trp53inp1<tm1Acar>/Trp53inp1<tm1Acar> PMID:17242209

Further genes annotated to more specific terms (154):
Pglyrp3, Nfkbid, Apoa4, Nos3, Il17b, Il18, Mmp7, Wdr41, Ptgs2, Btk, Tff3, Il22, Ahr, Il33, Abcc4, Ccl28, Slc9a8, Myd88, Tigar, Gatm, Cebpe, Tvp23b, Agr2, Tcrb, Spink7,
Mst1, Zranb1, Slc26a4, Lncucc1, Adamdec1, Sirt6, Rnf186, Plg, Ccl3, Pglyrp4, Tlr5, Tktl1, Nod2, Il19, Nfil3, Tg, Vdr, Arhgap17, Mir139, Gimap5, Akr1b8, Pycard, Aqp3, Nek8, Fam3d,
Il10ra, Tnip1, Slc44a4, Nlrp6, Was, Hoxa11os, Myo1d, Zfp148, Gpa33, B3gnt6, Pls1, Il17re, Il6, Il17a, Nlrp12, Rnase4, Rigi, Rnf20, St6galnac1, Wipf1, Cuedc2, Nfe2l2, Ltbp4, Prkdc, Entpd8,
Il22ra2, Gpr35, Itgb7, Fhip2b, Tnf, Ereg, Rc3h1, Ace2, Trim58, Runx3, Il23a, Dsg2, Tnfaip8l1, Il2rg, Atg16l1, Inava, Fndc4, Tnfaip3, Trpv5, Lrba, Fpr2, Retnlb, Klf5, Pglyrp2, Gcnt3,
Ccr1, Ern2, Anxa1, Prkcd, Rag2, Cdh17, Ptgs1, Fem1a, Dnajc3, Bpi, Insr, Pglyrp1, Oca2, Yipf6, Tcra, Mep1a, Smad3, Scgn, Clcnka, Tnfaip8, Esr2, Tcf7l2, Mbtps1, Rorc, Pip,
Lypd8, Tlr9, Mir497, Tlr2, Il6st, Rasa1, Yap1, Slc5a2, Gpr15, Tslp, Tbx21, Col3a1, Cyld, Misp, Smcr8, Foxp3, mpc253H, Crlf2, Tmem258, Nr5a2, Adam17, Mirc32, Camk2g, Ccr2, Slc24a3,
Adamts18, Dmbt1, Ltb, Sigirr

Phenotype: large intestinal inflammation
local accumulation of fluid, plasma proteins, and leukocytes in the large intestine
Identifier: MP:0003304
Parent terms: is a intestinal inflammation
Child terms with annotated genes: colitis (162); proctitis (3); cecum inflammation (10)
